Set: PMC8438179-DataSheet2.xlsx-Nar Down NeuroCoV Vs IIH DcMeta-Unnamed 1
Species: Homo sapiens
Database: Enrichr library Rummagene signatures
Study: PMC8438179
Set type: gene sets mined from supplementary tables of open-access papers
Resource: https://rummagene.com/

Labelled down (37):
BLTP2 PEBP1 ARPC1B NETO2 CLIC1 EIF4B S100A11 TBL1X ZMYND8 NCK2 ANP32A NIPSNAP1 ANP32CP ANKS1A DPYSL2 KIF5B CD99 CSK GSTO1 RNASE6 SIGIRR UBL4A ABR KDM1A PDLIM2
TWF1 TBL1Y TSEN34 FCGBP MAZ CERK CST3 IMPA2 MYD88 CAPNS1 MPST TBC1D2B
